ZNF354B (zinc finger protein 354B)
Homo sapiens, ChEA3 tissue library, heart

Content: genes co-expressed with the factor in samples of this tissue

Co-expressed genes (299):
PTCH2 FOLH1 SACK1A ZNF572 ZNF492 BARD1 SAMTOR SLC26A7 ZNF98 ZNF367 SLFN14 ZNF709 GPRIN3 HFM1 KLHL13 RP13-585F24.1 PRLR CSRNP3 MTRNR2L11 CH17-39B16.1 GAS2L3 SLF1 PDIK1L RPL17P19 HYLS1
CNOT11 FGF12 CYP39A1 MTMR8 MICA NRK AC010468.1 PCP4L1 ZBTB41 GPR22 TRPC6 EFCAB13 NLGN1 ZNF184 SP4 MB21D2 LIN9 OPCML EEIG2 TTI2 COL21A1 IFIT1B FANCL PBK ADGRL3
TOP2B PEG3 SYCP2 SLC27A6 SMIM43 POPDC1 FOLH1B ZNF644 FIGNL1 ZNF14 CEP192 ANLN DEPDC1 MATCAP2 KLF12 CRYBG3 LIN7A PKN2 CEP70 SACK1B SWT1 SMAD5 PYGO1 UBR1 N4BP2
FAM111B ERBB4 ACADL GPSM2 TBL1XR1 IKZF2 IPCEF1 PIBF1 ARL5B GAB1 ZNF180 ASPM CTNNA3 ESCO2 ZNF501 FEM1B BRINP3 HMGN1P13 TLR10 KCNQ3 CDKL2 TMEM74 ABCB10P3 STAG1 HLTF
PCDH20 ZNF823 INPP4B DCHS2 ZNF594 OPN5 PRTFDC1 ZNF420 DPY19L1P2 IL1RAPL1 SLC22A16 TCEAL7 AL356053.1 SYDE2 AGL KCNB2 GYPA CFAP418 KRABD2 USP1 KITLG RGS22 ARHGAP5 KIAA1586 ZNF678
FPGT COL24A1 PRND SLITRK6 ZNF627 MANEA GAS2 NUP35 ZNF418 TNNI3K OGN ZNF254 WDR76 MAN1A2P1 EFCAB7 GTF2F2P1 LCORL NEXMIF CCDC121 ZNF454 MMP16 TTK ZNF99 ZNF12 ZNF443
CTNNB1 ZFP37 MTCO1P46 PANK3 MYNN CCNE2 GUCY1A2 AGTR2 MLH3 RLF SLC9C1 B3GALNT1 WDR74 CNTLN C11orf87 H2BC3 LRRC40 LNX2 ELMOD2 IGSF11 IL17RD FAT1 CCDC7 AC026348.1 APC
PTBP2 SOSTDC1 PDSS1P1 JAK2 ZNF726 ITGB8 LPAR3 RP11-144O23.8 IFT88 MIB1 ZNF354C SIKE1 CCDC88A PIK3CG THAP9 GPRASP3 MAP10 ZNF436 ASTE1 ZNF654 KCNA4 LRFN5 H2BC14 ZNF704 AC159540.14
ETAA1 DENND1B ZFP14 ZNF248 ZNF615 ZNF518B PTPN20CP H1-6 TOP2A TBC1D31 PLEK2 JMJD1C SOD2P1 ZNF781 MIS18BP1 LTN1 RICTOR GABRA4 UBE2T DCLRE1A DESI2 RP11-213G2.3 RANBP17 AF186192.5 CTC-575D19.1
CETP FAM185BP ZNF300 ZBTB44 ZNF181 ZNF684 TXNDC16 NR3C1 RP11-863K10.4 ZNF250 DCK CENPC TMEM170B PALS1 LRP6 LZIC CCDC102B FAM135A MTAPP1 MS4A1 OXR1 ZFP1 ZNF132 ZNF849P LRRCC1
NEDD1 MTRNR2L12 RNF17 TMSB15A FAM218A TRIM36 PPP1R9A CRNKL1 RADX MORC3 KIF14 LNPK RP11-255H23.2 PLCL2 PLAG1 TMPO ZNF510 SPATA7 RP11-366M4.11 ZNF91 CDK1 ZNF782 RPL6P27 RP11-693N9.1 MEF2A
ETNK1 NUDT21 ZFYVE16 DPY19L4 BLOC1S5-TXNDC5 CMTR2 ZNF559 FAT4 DOP1A CEP350 YOD1 TTC33 MATR3 RP11-415I12.2 ZBTB10 NUP62CL RP11-15K19.2 DACH1 ZNF107 ING3 CEP55 SCAF11 KIAA1143 RP11-368M16.3
